RNA polymerase III core binding
Schizosaccharomyces pombe, Gene Ontology annotations

Binding to an RNA polymerase III core enzyme, a multisubunit eukaryotic nuclear RNA polymerase typically composed of seventeen subunits.

Identifier: GO:0000994
Parent terms: is a RNA polymerase core enzyme binding
Aspect: molecular function
Evidence codes: IBA biological aspect of ancestor

Genes annotated directly (1):
- maf1 (RNA polymerase III-inhibiting protein Maf1): enables, IBA
